# Nephronophthisis

Organism: Homo sapiens
Source: Harmonizome dataset DisGeNET Gene-Disease Associations
Set type: disease
Association: gene-disease associations curated from genetic association studies
Measurement: genetic association by data aggregation from genome-wide association and other genetic association studies

An autosomal recessive disease that is characterized by a chronic tubulointerstitial nephritis that progress to terminal renal failure during the second decade (juvenile form) or before the age of 5 years (infantile form) resulting from dysfunction of ciliary proteins (ciliopathy). (Human Disease Ontology, DOID_12712)

Genes (100):
AHI1, MALL, DCDC2, INTU, HGF, COL4A1, CC2D2A, STS, SDCCAG8, IFT140, NEDD4L, ADAMTS9, DNAJC13, SLC22A12, IFT54, DYNC2I1, NXPH1, KIF3A, AATF, PAM16, INVS, MUC1, TINAG, RCC1, ACE,
CEP83, SCLT1, FAM186B, CYS1, SLC4A1, MAPKBP1, DYNC2LI1, XPNPEP3, CEP164, CNTRL, FN1, IFT172, IFT80, ACTN4, FAN1, DAP, TIMP2, NXPH2, TTC21B, SGK1, GLIS3, RPGRIP1, RBM48, IL1A, HNF1A,
PKHD1, PIAS1, PACRG, NPHP4, NPHP1, ALDH3A2, ANKS6, PRPF40B, TMEM67, CEP290, AGXT, GLIS2, IQCB1, AVPR2, MKKS, RPGRIP1L, IL1B, WWTR1, DYNC2I2, NXPH3, TMEM216, ZNF423, TMEM218, NEK8, NPHP3,
SLC41A1, IFT43, TNF, UMOD, BCL2, TIMM8A, ANKS3, CEP120, CTNNB1, CSPP1, PAX2, MKS1, ATXN10, DYNC2H1, TCTN2, ANPEP, CRTC2, INCENP, VIM, WDR19, HNF1B, MLYCD, CDK5, WT1, LGALS1

Link: https://www.disgenet.org/browser/0/1/0/C0687120
